GO term: transmembrane transport
Species: Pseudomonas aeruginosa PAO1
Database: Gene Ontology annotations
Description: The process in which a solute is transported across a lipid bilayer, from one side of a membrane to the other.
Identifier: GO:0055085
Synonyms: membrane transport
Parent terms: is a transport; is a cellular process
Child terms with annotated genes: amino acid transmembrane transport (67); antimonite transmembrane transport (1); nitrate transmembrane transport (3); polyol transmembrane transport (4); glycerol-3-phosphate transmembrane transport (1); carbohydrate transmembrane transport (14); monoatomic ion transmembrane transport (121); phosphate ion transmembrane transport (6); oligopeptide transmembrane transport (9); alkanesulfonate transmembrane transport (8); azole transmembrane transport (1); xenobiotic export from cell (12); protein transmembrane transport (125); urea transmembrane transport (1); ammonium transmembrane transport (2); purine-containing compound transmembrane transport (3); pyrimidine-containing compound transmembrane transport (2); import across plasma membrane (22); export across plasma membrane (19); export across cell outer membrane (6); polyamine transmembrane transport (18); sulfate transmembrane transport (8); carnitine transmembrane transport (9); carboxylic acid transmembrane transport (40)
Aspect: biological process
Evidence codes: IBA biological aspect of ancestor; IDA direct assay; IEA electronic annotation; IMP mutant phenotype; ISS sequence or structural similarity

Genes annotated directly (6):
- arnF (4-amino-4-deoxy-L-arabinose-phosphoundecaprenol flippase subunit ArnF): involved in, IBA; IEA
- arnE (4-amino-4-deoxy-L-arabinose-phosphoundecaprenol flippase subunit ArnE): involved in, IBA; IEA
- mexB (multidrug resistance protein MexB): involved in, IDA PMID:33009415; IMP PMID:9973347; IEA
- wzm (LPS efflux transporter membrane protein): involved in, IEA; ISS PMID:9244257
- oprG (outer membrane protein OprG): involved in, IDA PMID:19486157; IBA
- rbsB (ribose ABC transporter substrate-binding protein): involved in, IBA; IEA

Genes annotated directly: involved in, IEA (394):
PA1302, PA4974, PA2938, PA2596, PA0334, PA1352, PA0205, PA3595, potC, PA2526, PA5169, PA3827, PA2857, PA4497, PA4804, PA2339, PA2213, PA2018, PA0158, PA5154, PA4821, PA2269, oprE, PA1810, PA3597,
PA0603, PA5231, oprB, PA0397, PA1316, PA4374, PA5251, PA3492, rbsC, cbrA, PA3236, opdT, PA4900, PA3443, PA0326, PA5504, arcD, PA1194, PA3271, PA3189, kefB, PA1875, spuH, PA3671, PA0030,
PA2210, PA3573, nosY, PA3660, nhaP, PA4223, PA1569, PA1819, PA2262, PA4193, PA3522, mexE, PA1682, spuF, PA5168, opdB, czcB, PA5030, PA1270, PA3315, PA3038, PA3468, czcA, PA2006, PA2061,
PA5099, PA4187, PA5388, PA1131, glpT, PA0166, PA5075, PA0136, mexH, PA2327, PA1262, PA3780, modC, PA5378, fepG, PA4593, mexF, PA1258, PA3933, cysW, PA5291, PA0875, PA3888, cysT, PA2135,
PA0811, PA3449, oprD, PA1496, opdC, PA1811, trkH, PA3445, PA0138, PA2214, braD, PA2114, PA5529, phuR, cupB3, PA4504, PA0189, PA3709, PA2019, PA3779, PA1873, PA4222, PA0789, PA3532, PA2079,
PA5216, tolR, PA2777, PA4500, wzx, PA0313, PA3839, PA3355, aprD, PA2678, PA5510, PA3889, hasR, PA0137, pvdR, PA2420, PA3467, PA4652, codB, PA3252, tolA, PA0273, PA5097, mucK, lysP,
PA4505, PA1232, PA5473, PA4719, PA0605, nhaB, PA1809, PA4072, PA3512, PA1485, PA5095, glpF, PA0322, cupA3, PA0539, PA3400, PA2595, PA5544, PA1297, wzt, tonB3, PA1908, mexA, phnC2, PA5230,
PA4137, PA0206, PA3828, PA0241, PA3314, PA2589, PA5282, PA1519, PA1386, PA1549, PA5219, PA5466, znuB, pvdT, PA0185, PA2338, PA2202, spuG, PA5096, PA3926, PA5317, PA0324, opdP, PA2594, PA1212,
PA2409, PA2351, PA5103, PA3313, PA1429, PA3523, PA5121, PA2701, PA3739, PA2042, PA2059, PA1144, PA2760, PA4096, PA4218, tonB, PA4099, PA4860, PA3938, potA2, PA4194, PA5370, PA1974, PA4126, PA1435,
aroP2, mexI, PA4038, aprF, ccmA, PA0325, PA4622, PA1807, PA2060, PA1419, PA2811, opdH, hasD, PA4506, PA5155, PA3676, cupC3, PA3781, PA3920, braE, aqpZ, PA3851, modB, znuC, PA4887,
PA2472, PA0240, PA3837, PA3893, exbD, PA4023, PA4394, pstC, PA3234, PA3264, PA2058, PA5294, PA0886, PA1808, PA2340, mexC, PA4461, PA5021, PA0328, potB, PA1059, PA3677, PA2982, PA0188, PA1361,
PA4707, PA4822, PA3316, PA3749, PA4912, PA2291, PA3383, PA3718, PA4654, narK2, PA3936, aotQ, cmaX, PA4136, opdK, PA3404, hisQ, PA2914, hisM, PA3253, PA2431, uraA, PA4502, PA0352, PA4459,
PA4179, PA3465, exbD2, pvdE, PA1626, PA5377, PA5518, PA1507, PA4911, cmpX, PA0703, narK1, PA0885, tonB2, PA3188, PA5311, PA2408, PA2307, pstA, PA1025, oprF, PA1848, PA4925, PA2527, PA0884,
PA2091, gltP, PA2500, PA1650, rbsA, PA5530, PA1286, PA2295, PA1257, PA0156, aotM, nqrB, PA1147, fepD, PA2203, PA4503, corA, PA5022, PA4467, PA3187, PA3588, PA0220, PA2341, nasA, citA,
PA2073, PA3190, PA0157, PA1408, cyoA, PA1436, PA4343, PA4981, PA3448, PA3305, mgtA, PA4903, opdO, PA3963, PA4616, PA1282, gabP, hitB, pcaT, aroP1, PA1993, PA3890, PA2055, betT1, PA0204,
PA1735, phnE, PA4375, PA2528, PA1341, PA2187, mexD, pcaK, PA2041, PA3401, PA3267, PA5167, PA1340, gltS, PA0606, PA4233, PA4334, PA2599, PA4496

Genes annotated directly: involved in, IEA; IBA (55):
- czcC (outer membrane protein CzcC)
- gpuP (3-guanidinopropionate transporter)
- msbA (transporter MsbA)
- opdE (transcriptional regulator OpdE)
- opmD (hypothetical protein)
- opmQ (hypothetical protein)
- oprJ (multidrug efflux outer membrane protein OprJ)
- oprM (outer membrane protein OprM)
- oprN (multidrug efflux outer membrane protein OprN)
- PA0029 (sulfate transporter)
- PA0103 (sulfate transporter)
- PA0246 (major facilitator superfamily transporter)
- PA0443 (transporter)
- PA0458 (major facilitator superfamily transporter)
- PA0476 (permease)
- PA0860 (ABC transporter ATP-binding protein/permease)
- PA1108 (major facilitator superfamily transporter)
- PA1113 (ABC transporter ATP-binding protein/permease)
- PA1231 (hypothetical protein)
- PA1236 (major facilitator superfamily transporter)
- PA1238 (multidrug efflux pump outer membrane protein)
- PA1313 (major facilitator superfamily transporter)
- PA1418 (sodium:solute symport protein)
- PA1647 (sulfate transporter)
- PA1876 (ABC transporter ATP-binding protein/permease)
- PA2092 (major facilitator superfamily transporter)
- PA2314 (major facilitator superfamily transporter)
- PA2525 (hypothetical protein)
- PA2835 (major facilitator superfamily transporter)
- PA2837 (hypothetical protein)
- PA2933 (major facilitator superfamily transporter)
- PA3137 (major facilitator superfamily transporter)
- PA3228 (ABC transporter ATP-binding protein/permease)
- PA3254 (ABC transporter ATP-binding protein)
- PA3303 (major facilitator superfamily transporter)
- PA3304 (hypothetical protein)
- PA3336 (major facilitator superfamily transporter)
- PA3521 (hypothetical protein)
- PA3538 (ABC transporter ATP-binding protein)
- PA3773 (hypothetical protein)
- PA3892 (hypothetical protein)
- PA3894 (hypothetical protein)
- PA4011 (hypothetical protein)
- PA4029 (hypothetical protein)
- PA4113 (sugar efflux transporter)
- PA4143 (toxin transporter)
- PA4144 (hypothetical protein)
- PA4355 (major facilitator superfamily transporter)
- PA4592 (hypothetical protein)
- PA4859 (ABC transporter permease)
- PA5158 (hypothetical protein)
- PA5160 (drug efflux transporter)
- PA5468 (citrate transporter)
- PA5548 (major facilitator superfamily transporter)
- putP (sodium/proline symporter PutP)

Genes annotated directly: involved in, IBA (12):
PA2004 PA2435 PA4594 PA4064 ftsE PA1051 PA0073 PA2987 PA3360 pstB PA3690 PA2430

Further genes annotated to more specific terms (269):
PA0572, rcpA, PA1977, xqhA, PA0681, ccoQ1, PA1667, PA3760, PA2039, PA3766, popN, PA1511, PA1382, PA0690, PA3641, PA0678, xcpS, secY, ptsN, PA1658, nuoA2, PA1620, pscB, PA2675, PA3294,
lon, pscH, PA5152, kdpB, kdpA, cc4, xcpV, PA0685, fliI, tatC, nuoJ, PA4430, PA0809, pscJ, PA1701, fimU, nosZ, PA3934, atpA, PA0687, PA1702, PA0521, PA3761, PA0450, PA2322,
pscD, PA1697, fruI, PA0092, PA4540, pscE, PA2463, pscF, PA5341, atpD, sbp, stk1, cysP, ccoO1, PA1339, PA4990, PA0688, PA2929, PA1883, PA1663, PA2651, xcpZ, PA1540, PA2350, secD,
trkA, hisP, xcpU, lasA, fruA, alg44, PA4383, plcH, PA2563, mscL, PA1056, secF, PA2533, PA1058, PA4606, PA0013, coIII, lipA, PA5090, PA3842, PA1659, PA4192, rsmA, PA2685, PA3891,
PA1856, chpE, PA0689, PA3665, pilC, phoA, ptsP, PA1662, PA3937, PA4466, ccoP2, PA1666, kup, aotP, ccoQ2, dctA, PA1190, PA0095, PA1057, ccoP1, amtB, PA1661, PA1700, PA0692, pscC,
PA3140, PA4910, cyoD, PA5134, PA1256, PA5498, dnaK, norB, PA1882, PA1054, pntB, lasB, pscL, PA2916, PA2373, cyoB, plcB, lipC, xcpX, PA3039, PA1007, ambA, coxB, PA4358, ccoN2,
braB, braF, PA4624, nuoN, vgrG1a, nuoG, PA1711, PA1497, stp1, secG, PA2204, pscQ, PA1055, PA0040, pcrV, pscG, PA0846, PA1664, PA2939, cysA, exsC, atpE, PA2349, PA4292, PA4133,
PA0786, PA2910, tatB, pscK, PA5207, xcpR, tatA, PA5503, nuoB, PA4431, PA1669, kdpF, xcpW, xcpT, nuoD, typA, nuoF, PA1657, PA1665, PA5159, PA4507, PA0099, PA2684, nuoL, PA2604,
braG, PA1660, prpL, PA0677, PA2252, braC, xcpP, PA0216, secB, xcpQ, pcrH, PA4857, PA3265, PA3442, plcN, PA2482, mgtE, PA4779, pvcD, mtr, PA3233, PA4757, PA1668, PA0683, PA5266,
nuoM, atpF, xcpY, ccoN1, pscO, PA5249, PA5074, arsB, pscP, pntAB, PA0093, PA2710, pscI, PA0119, secE, cyoC, PA0686, atpB, lldP, PA2676, ampG, secA, cbpD, PA3486, PA1916,
PA5076, ccoO2, fimT, plpD, PA0680, ndh, PA1699, PA1541, PA2674, pntAA, PA1656, kdpC, PA5376, PA1625, coxA, PA5248, PA0262, PA4365, braZ
